somatic recombination of immunoglobulin genes involved in immune response
Macaca mulatta, Gene Ontology annotations

The process in which immunoglobulin genes are formed through recombination of the germline genetic elements, also known as immunoglobulin gene segments, within a single locus following the induction of and contributing to an immune response.

Identifier: GO:0002204
Parent terms: is a somatic diversification of immunoglobulins involved in immune response; is a somatic recombination of immunoglobulin gene segments
Child terms with annotated genes: isotype switching (7)
Aspect: biological process
Evidence codes: IBA biological aspect of ancestor

Genes annotated directly (1):
- MSH2 (mutS homolog 2): involved in, IBA

Further genes annotated to more specific terms (7):
CD40LG, SANBR, NXPE3, EXOSC3, PCYT1A, BATF, NBN
